# NDUFB2-AS1

Organism: Homo sapiens
Source: Enrichr library lncHUB lncRNA Co-Expression
Set type: genes whose expression correlates most with the named gene across public RNA-seq samples
Resource: https://amp.pharm.mssm.edu/lnchub/

Genes (100):
ALKBH4, ALKBH7, ARL6IP4, ATP5F1D, ATP5MC1, ATP6V1F, AURKAIP1, BLOC1S1, CCDC142, CDK5, CHCHD5, CHLSN, CIAO2B, CLPP, COPRS, COX14, COX4I1, COX6A1, COX7C, COX8A, COXFA4, DNAJC30, ECI1, ELOB, ELP6,
EMC6, ENDOG, FBXL15, FDX2, FIS1, FMC1, ISCA2, LAMTOR4, MBLAC1, MCRIP2, MICOS13, MPG, MRPL34, MRPL53, MRPL54, MRPS11, MRPS24, MRPS33, MYL5, NAA38, NDUFA1, NDUFA11, NDUFA12, NDUFA13, NDUFA2,
NDUFA3, NDUFA6, NDUFA7, NDUFA8, NDUFB1, NDUFB10, NDUFB11, NDUFB2, NDUFB6, NDUFB7, NDUFB8, NDUFS3, NDUFS7, NDUFV1, NUDT16L1, NUDT22, PHPT1, POLR2J, POLR2L, POP5, PRADC1, PRDX5, RCC1L, RILP, ROMO1,
SDHAF1, SDSL, SLC25A11, SPAG7, STUB1, SURF1, SWI5, TEX264, TIMM10, TIMM13, TMED1, TMEM208, TRAPPC2L, TSR3, TXN2, TZMP1, UBL5, UQCC5, UQCR10, UQCR11, UQCRC1, UQCRQ, URGCP-MRPS24, ZFAND2B, ZNHIT1
